Organism: Mus musculus
Source: miEAA, GO Annotations indirect mature

microRNAs (27):
- mmu-miR-296-3p
- mmu-miR-337-3p
- mmu-miR-1930-5p
- mmu-miR-509-5p
- mmu-miR-674-5p
- mmu-miR-212-5p
- mmu-miR-136-5p
- mmu-miR-298-5p
- mmu-miR-709
- mmu-miR-3473d
- mmu-miR-3961
- mmu-miR-5135
- mmu-miR-3108-5p
- mmu-miR-544-5p
- mmu-miR-759
- mmu-miR-3097-3p
- mmu-miR-1251-5p
- mmu-miR-1b-3p
- mmu-miR-692
- mmu-miR-3091-3p
- mmu-miR-3473c
- mmu-miR-2861
- mmu-miR-124-3p
- mmu-miR-1195
- mmu-miR-713
- mmu-miR-1894-5p
- mmu-miR-717

microRNA set: double-strand break repair involved in meiotic recombination (GO:1990918)
